# ZNF433 (zinc finger protein 433)

Organism: Homo sapiens
Source: ChEA3 tissue library, brain
Content: genes co-expressed with the factor in samples of this tissue

Co-expressed genes (300):
PTBP2, ZNF286A, RP11-16E23.4, ARRDC3, TOB1, OCLN, SAP18P3, TFAP2C, C1orf56, ZDHHC20P3, ZNRF4, AKAP13, ANKRD10, H3-3B, RP4-592A1.4, RP11-81M19.3, OR4E2, RDH16, GU182353.1, RP11-115A15.4, CRIP1P4, EIF4EP1, MTCYBP15, HSP90AA1, MTCO1P7,
METTL3, RP11-490K7.4, G6PC1, GCSAML, ACSM2A, PGAM1P13, RP11-598O8.1, CNOT9, PHIP, LINC02898, RP1-76C18.1, RAD52, SLC22A25, HSP90AB1, CSNK1A1, LDHAL6CP, MIDEAS, RP11-475E11.2, AGO1, TMEM236, RP11-219H23.2, TMEM256P2, LYPD2, GLYATL1, ZNF286B,
RPS17P11, SIAH1P1, SRSF10, TGFBR1, AKR1B15, OR2V2, RP11-203I2.2, GGNBP1, TRA2A, WEE1, EIF1AD, HTN3, KRT76, GS1-124K5.2, SLC5A1, PARP15, MDM4, TRIM59, GPLD1, AC005237.2, ARID2, DPYSL2, NR2E1, STMN1, WTAP,
DELEC1, DCLRE1C, RP4-635E18.9, SRSF6, BNIP3L, AL365202.1, C1QTNF9, HIF1A, MIER1, TACR3, ANGPT4, CTD-2311M21.2, DCAF16, SKIL, CLK1, STIL, CASP2, SPMAP2, TRIM51DP, ZNF660, MAP1B, MAPK1IP1L, TEX35, B3GALNT1P1, ESR2,
ASB4, EIF4E, KLHL28, FCF1P6, SYNE2, ANKRD20A19P, CFAP69, TECRL, TSACC, CHP2, AMD1P4, ZNF709, IGDCC4, CTD-2554C21.2, CCDC172, ABRA, INSR, AP002962.1, SREK1, DMTF1, RP11-749H20.3, DYNAP, PPIAP1, IAH1, ERO1A,
LYL1, ATP5PBP1, SBNO1, ANKLE1, INSL6, RP11-18B3.3, MCTP2, SLC5A12, CKS2, AL031664.1, CTCFL, MTF2, COLEC11, ALPK1, XRRA1, HBP1, CREB5, THUMPD1, ACSM2B, RP11-307A17.2, AC008072.1, MXD1, EEF1A1P39, CTC-359D24.3, TMEM33,
ZNF350, PPIAP2, GADL1, ARHGAP19-SLIT1, DUSP10, PRKD3, EFCAB3, C9orf72, NXNL2, ETNK1, TNFRSF9, HSD17B2, AGO4, CPAP, TCF4, ORC1, ARHGAP15, ZC3H11D, ANP32E, TMPRSS4, EYS, RP11-126O22.10, PPP6R3, KIR3DX1, UBE2G1,
ADGRE2, KCNA7, RBM4, SCUBE3, HTN1, NFIB, DDX5, GTSF1, MTPAP, RP11-316J7.4, LBR, SLC4A9, FYB2, RP11-386I23.1, RP11-460G11.2, POGZ, LINS1, USP3, NHSL1, SRGAP2C, TIGD1, RP11-453N18.1, CHORDC1, TIMM23B, DHX36,
FAM117B, LCLAT1, RP11-203I16.7, RAD54B, LRRC74B, RP11-526A4.1, CPN2, SRSF3, NFIA, PDCL3P6, PLIN5, EPPIN, ING3, CCNT1, BLACE, HTRA4, RP11-529A4.7, ZNF561, PRR13P2, HNRNPA1P10, SLFN12L, IYD, NUSAP1, MCOLN3, NMNAT1P4,
HMGN2, OPRM1, RP11-153I24.5, PATE4, ZPBP2, ZNF233, TLK1, CEP162, POU5F2, RP5-1000K24.2, SIGLEC10, RP11-157K17.5, NUDT19, CCL28, RP11-286N22.8, THRAP3, NDC80, DRD5P1, POGLUT1, MMS22L, BCLAF1, ZNF518B, TTC19, NSUN6, RO60,
RP11-74M13.4, SINHCAF, PDE6A, HEATR4, RANBP17, CABP4, BSND, CATSPERB, ZNF410, REXO1L1P, PIK3CG, MDS2, ORC4, NDUFA9P1, MCOLN2, RP11-646I6.3, VNN3P, NDST4, APOL4, FAM111A, DDX3Y, SLC30A2, ZNF969P, NIBAN3, CYSLTR2,
CYP1A2, KIF23, SPMIP2, TRAPPC3L, SPMIP10, ZNF586, PRDM14, CCDC38, TCF23, RP11-169L17.3, TSC22D2, FANCD2, EPHA1, ZNF562, BCL11A, SDR42E1, ADNP, BBIP1, APELA, RAD51B, CHRM5, MYO1F, SPATA1, LECT2, PTPRVP
